Organism: Mus musculus
Source: miEAA, NPInter mature

microRNAs (1):
mmu-miR-296-5p

microRNA set: NONMMUG042587
